# renal water homeostasis

Organism: Mus musculus
Source: Gene Ontology annotations
Aspect: biological process
Evidence codes: IDA direct assay; IEA electronic annotation; IMP mutant phenotype; ISO sequence orthology; ISS sequence or structural similarity; TAS traceable author statement

Renal process involved in the maintenance of an internal steady state of water in the body.

Genes annotated directly (8):
- Akr1b1 (aldo-keto reductase family 1 member B): acts upstream of or within, IMP PMID:16449351
- Atp6v1b1 (ATPase, H+ transporting, lysosomal V1 subunit B1): acts upstream of or within, IMP PMID:24051376
- Adcy6 (adenylate cyclase 6): involved in, IMP PMID:20466003
- Aqp2 (aquaporin 2): acts upstream of or within, IDA PMID:27402760 | involved in, ISS; IEA; ISO
- Akap11 (A kinase anchor protein 11): acts upstream of or within, IMP PMID:27402760
- Wfs1 (wolframin ER transmembrane glycoprotein): involved in, ISS; IEA; ISO
- Nfat5 (nuclear factor of activated T cells 5): acts upstream of, TAS (occurs in kidney inner medulla collecting duct epithelial cell) PMID:24389345
- Umod (uromodulin): acts upstream of or within, IMP PMID:15522986

Further genes annotated to more specific terms (12):
Aqp1 Mllt6 Ctns Has2 Aqp6 Sctr Hyal2 Aqp4 Avp Aqp3 Avpr2 Aqp7

Identifier: GO:0003091
Synonyms: water homeostasis by the renal system
Parent terms: is a renal system process; is a multicellular organismal-level water homeostasis
Child terms with annotated genes: renal water transport (13)
